Organism: Caenorhabditis elegans
Source: WormEnrichr library GO Cellular Component GeneRIF Predicted zscore
Set type: genes predicted for the term from their co-expression with genes already linked to it

Genes (200):
acs-5, kin-2, vha-15, lec-1, vha-6, mbl-1, egl-15, eat-6, test-1, T08B1.1, lev-11, dsc-4, bli-3, klp-4, C14B9.2, ctsa-3.1, oac-46, xdh-1, vha-12, sorb-1, trak-1, tax-6, ifa-1, mrp-1, F14B8.5,
Y54F10AM.8, let-2, mlc-1, F09B12.3, nkb-3, T04B8.5, T23F2.2, mua-3, hrg-11.3, dnbp-1, gei-1, ucr-2.2, itx-1, shn-1, hda-4, unc-52, gyg-1, K09A9.6, dhcr-24, Y32F6A.4, ptr-14, ifp-1, bcat-1, pan-1, maph-1.1,
emb-9, csq-1, pat-2, cpna-1, fbl-1, hpo-34, vha-16, F43B10.1, unc-53, nhl-1, mup-2, C37C3.2, atn-1, gon-1, vha-11, irg-7, let-805, hir-1, cor-1, acy-3, spin-1, fln-2, pat-12, haf-9, gtl-1,
dapk-1, sptl-2, tub-2, alh-3, ace-2, ZC190.4, K02F3.2, lin-14, rig-6, myrf-1, mig-6, F07A11.4, gck-3, pcp-3, K03B8.6, dct-6, gas-1, ifd-1, egl-44, C05D12.3, rskn-2, eef-1A.2, glt-1, cpz-2, ifb-2,
egl-19, pxn-1, Y102A11A.3, myo-3, haf-4, Y16B4A.2, pcp-1, kcc-2, AC3.5, ifo-1, nep-17, vab-10, T21B6.3, ZK121.2, tyr-6, blmp-1, C18B2.5, ifb-1, adt-2, hum-6, F49E2.2, eat-17, par-1, got-1.2, smp-2,
inx-16, unc-82, fdgt-1, nep-22, nep-2, F13D2.1, unc-44, T12D8.9, T23E7.2, F54D1.6, ctsa-2, mans-2, ampd-1, vha-5, pes-7, eps-8, dec-7, egl-8, nrfl-1, T19D12.1, bcf-1, ketn-1, C34F6.10, nhx-8, unc-116,
ptr-21, F55H12.3, dpyd-1, pqn-35, ceh-18, ncs-2, wdr-62, dlk-1, F53B3.6, scav-1, act-5, ncx-2, F56F10.1, math-26, F36G3.1, vab-19, H43E16.1, mca-3, T16G12.1, gly-5, him-4, R09H10.5, pept-1, F21C10.7, erm-1,
tep-1, vha-20, mup-4, catp-7, nhx-2, math-4, nkb-1, tln-1, C14H10.3, R07E3.1, kcc-1, tmem-24, mca-2, mct-4, klf-1, deb-1, bar-1, elo-3, mct-3, aagr-4, alp-1, nra-4, hum-5, unc-68, fut-8

Gene set: intermediate filament (GO:0005882)
